# Postmenopausal frontal fibrosing alopecia

Organism: Homo sapiens
Source: DisGeNET, all sources
Class: Disease or Syndrome

Score 0.1 to 0.3 (6):
HLA-B, CYP1B1, HLA-A, ST3GAL1, SEMA4B, POLR1HASP

Score below 0.1, mostly text-mined (5):
CYP21A2, MTOR, PLXNA2, PPARG, TAC1

UMLS: C1274700
